Organism: Homo sapiens
Source: Harmonizome dataset HuGE Navigator Gene-Phenotype Associations
Set type: phenotype
Association: gene-phenotype associations by automated GWAS curation
Measurement: genetic association by text-mining

Genes (39):
HRAS, TGFB1, SDHB, VHL, FH, KCNJ5, KDM5C, EPAS1, SDHA, SDHAF2, PDE11A, ACE, NRAS, MEN1, MAX, PRKACA, KRAS, ARHGAP9, NOS3, C4B, EGLN3, SDHD, CYP11B2, EGLN2, NF1,
EGLN1, TNF, EGFR, TMEM127, BRK1, RET, PDE8B, LRP1B, TP53, SDHC, ZFP37, FZD4, CYP21A2, NR3C1

Gene list: Adrenal Gland Neoplasms
